Organism: Homo sapiens
Source: GenCC gene-disease validity submissions

Genes (1):
- UQCRQ (ubiquinol-cytochrome c reductase complex III subunit VII): limited (unknown, Labcorp Genetics (formerly Invitae)) PMID:18439546; strong (autosomal recessive, G2P); moderate (autosomal recessive, PanelApp Australia) PMID:18439546

Disease: mitochondrial complex III deficiency nuclear type 4
Identifier: MONDO:0014065
